Histiocytoma
Homo sapiens, DisGeNET, all sources

UMLS: C1509147
Class: Neoplastic Process

Score 0.1 to 0.3 (4):
KLRK1, CREB1, MTAP, PRKAR1A

Score below 0.1, mostly text-mined (6):
FAS, IGF1, IGF2, TP53, HSP90B1, SQSTM1
